Disease: Enteritis
Species: Homo sapiens
Database: DisGeNET, all sources
UMLS: C0014335
Class: Disease or Syndrome

Score 0.3 or more (1):
- TNFSF15 (TNF superfamily member 15)

Score 0.1 to 0.3 (3):
CXCL1, ICAM1, MPO

Score below 0.1, mostly text-mined (81):
- CXCL8 (C-X-C motif chemokine ligand 8)
- IL10 (interleukin 10)
- IL6 (interleukin 6)
- CPB2 (carboxypeptidase B2)
- CST2 (cystatin SA)
- TLR2 (toll like receptor 2)
- TLR4 (toll like receptor 4)
- FOXP3 (forkhead box P3)
- AGER (advanced glycosylation end-product specific receptor)
- ALB (albumin)
- ALOX15 (arachidonate 15-lipoxygenase)
- CASP8 (caspase 8)
- CD40LG (CD40 ligand)
- COL3A1 (collagen type III alpha 1 chain)
- CRK (CRK proto-oncogene, adaptor protein)
- MAPK14 (mitogen-activated protein kinase 14)
- DEFB1 (defensin beta 1)
- DUSP1 (dual specificity phosphatase 1)
- FDPS (farnesyl diphosphate synthase)
- FES (FES proto-oncogene, tyrosine kinase)
- FOS (Fos proto-oncogene, AP-1 transcription factor subunit)
- FOSB (FosB proto-oncogene, AP-1 transcription factor subunit)
- LRRC32 (leucine rich repeat containing 32)
- GCG (glucagon)
- CFH (complement factor H)
- HSPA5 (heat shock protein family A (Hsp70) member 5)
- TNC (tenascin C)
- IFNA1 (interferon alpha 1)
- IFNA13 (interferon alpha 13)
- IFNG (interferon gamma)
- IL1B (interleukin 1 beta)
- IL4 (interleukin 4)
- IL11 (interleukin 11)
- IL15 (interleukin 15)
- JUN (Jun proto-oncogene, AP-1 transcription factor subunit)
- JUNB (JunB proto-oncogene, AP-1 transcription factor subunit)
- JUND (JunD proto-oncogene, AP-1 transcription factor subunit)
- LTF (lactotransferrin)
- LYZ (lysozyme)
- SMAD3 (SMAD family member 3)
- MMP1 (matrix metallopeptidase 1)
- MMP9 (matrix metallopeptidase 9)
- NFATC1 (nuclear factor of activated T cells 1)
- SERPINE1 (serpin family E member 1)
- PLA2G4A (phospholipase A2 group IVA)
- MAPK1 (mitogen-activated protein kinase 1)
- SPARC (secreted protein acidic and cysteine rich)
- SPI1 (Spi-1 proto-oncogene)
- STAT5A (signal transducer and activator of transcription 5A)
- STAT5B (signal transducer and activator of transcription 5B)
- TAC1 (tachykinin precursor 1)
- TACR1 (tachykinin receptor 1)
- TGFB2 (transforming growth factor beta 2)
- TIMP1 (TIMP metallopeptidase inhibitor 1)
- TSC2 (TSC complex subunit 2)
- XBP1 (X-box binding protein 1)
- ZYX (zyxin)
- AIMP2 (aminoacyl tRNA synthetase complex interacting multifunctional protein 2)
- ST8SIA2 (ST8 alpha-N-acetyl-neuraminide alpha-2,8-sialyltransferase 2)
- RFXANK (regulatory factor X associated ankyrin containing protein)
- BECN1 (beclin 1)
- GLP2R (glucagon like peptide 2 receptor)
- GRAP2 (GRB2 related adaptor protein 2)
- SLC9A6 (solute carrier family 9 member A6)
- AHSA1 (activator of HSP90 ATPase activity 1)
- CAMKK2 (calcium/calmodulin dependent protein kinase kinase 2)
- KLRK1 (killer cell lectin like receptor K1)
- RNF19A (ring finger protein 19A, RBR E3 ubiquitin protein ligase)
- POLDIP2 (DNA polymerase delta interacting protein 2)
- ICOS (inducible T cell costimulator)
- IL22 (interleukin 22)
- IL17D (interleukin 17D)
- EGLN1 (egl-9 family hypoxia inducible factor 1)
- HAMP (hepcidin antimicrobial peptide)
- NOD2 (nucleotide binding oligomerization domain containing 2)
- SYVN1 (synoviolin 1)
- SLC38A5 (solute carrier family 38 member 5)
- MIR30A (microRNA 30a)
- MIR32 (microRNA 32)
- MIR148B (microRNA 148b)
- KLRC4-KLRK1 (KLRC4-KLRK1 readthrough)
